dilated cardiomyopathy 2H
Homo sapiens, Rat Genome Database disease ontology annotations

A dilated cardiomyopathy characterized by rapidly progressive dilated cardiomyopathy and death in early infancy that has material basis in compound heterozygous mutation in the GET3 gene on chromosome 19p13.13.

Identifier: DOID:0061411
Synonyms: CMD2H; Dilated Cardiomyopathy 2H
Parent terms: is a autosomal recessive disease; is a dilated cardiomyopathy
Evidence codes: IAGP association of genotype and phenotype

Genes annotated directly (1):
- GET3 (guided entry of tail-anchored proteins factor 3, ATPase): IAGP from ClinVar; IAGP from OMIM
